Organism: Homo sapiens
Source: Enrichr library NCI-60 Cancer Cell Lines
Set type: genes highly expressed in a cancer cell line relative to other lines
Resource: http://biogps.org/downloads/

Genes (173):
ADAM11, AGPAT3, AKR1C1, ANGPT1, AOPEP, APBA3, AQP2, ARHGDIA, BAD, BCL3, BIN1, BRF1, C1QTNF1, CACTIN, CAMK2B, CBR3, CCL11, CCN3, CD47, CDC34, CDKN2A-AS1, CENPB, CFAP410, CHMP6, CKAP4,
CLPTM1, CNOT3, CRCP, CROT, CRTC1, CST1, CST2, CST4, CTSS, CUEDC1, DHRS3, DIO2, DLX2, DPT, EHMT2, EML1, EPHB2, ERC2, FAM174C, FKBP8, FOXF1, FZD1, GABRA2, GBP2, GFRA3,
GLRA2, GNA11, GNAI1, GPR37, GRK6, H1-10, HCN2, HINT1, HOMER3, HPCAL1, ID1, IGHMBP2, IKBKG, IL17RC, IL7, IRF1, JUND, KAT8, KCNJ15, KCTD17, KHSRP, KIR2DS1, KLHL26, KLRF1, KPNA3,
KRT10, KYNU, LOC100293553, LRFN3, LRRN3, MAP2K2, MAPRE3, MAZ, MBD3, MBOAT7, MEX3D, MMP1, MMP12, MMP3, MSL1, MSL3, NAT1, NEFH, NFIX, NINJ1, NR2F1, NRG2, NRGN, NSF, NUDT6,
OGFR, P3H4, PAX5, PCYOX1L, PDE5A, PDLIM7, PIEZO2, PITPNA, PITX1, PLPPR2, PNPLA6, POLDIP2, POLRMT, POMZP3, PPP1R37, PRKACA, PRLH, PSMA2, PTN, RAB11B, RANBP3, RARA, RECQL5, REX1BD, S100A3,
SAP30L, SCD5, SDF4, SDK2, SEC14L2, SECTM1, SERTAD3, SGTA, SH3BP2, SLC11A2, SLC12A7, SLC16A4, SLC35D1, SLC66A2, SLIT2, SOD3, SOSTDC1, SPHK2, SRI, STK11, STRA6, STRADA, SV2A, TAP1, TGFB1,
THAP11, THRA, TMEM160, TMEM259, TNFRSF11B, TP53I11, TP53TG1, TRAFD1, TRH, TRHDE, TSPAN4, TSR3, UBE2M, UBE2S, VPS4A, VSIG4, WDR7, WDTC1, WNT8B, XYLT2, ZBTB17, ZBTB7A, ZFTRAF1

Gene list: SF295
